CEP44 (Homo sapiens): relations recorded in curated interaction databases

CEP44 interacts with ABI2 (IntAct/BioGRID) [PMID 28514442, 32296183, 33961781]; ABI3 (IntAct/BioGRID/HPRD) [PMID 16189514, 25416956, 32296183]; ADGRG2 (HPRD) [PMID 15174051]; ADRA1B (HPRD) [PMID 15174051]; AGA (HPRD) [PMID 15174051]; AHSG (HPRD) [PMID 15174051]; ALB (IntAct/BioGRID/HPRD) [PMID 15174051]; AMPD3 (HPRD) [PMID 15174051]; ANKRD11 (IntAct/BioGRID) [PMID 24722188]; ANKRD28 (IntAct/BioGRID) [PMID 26638075]; ANKRD52 (IntAct/BioGRID) [PMID 26638075]; AP1M1 (HPRD) [PMID 15174051]; AP3M1 (IntAct/BioGRID) [PMID 26638075]; AP4E1 (HPRD) [PMID 15174051]; APBB1 (IntAct/BioGRID) [PMID 26638075]; APOA1 (HPRD) [PMID 15174051]; APOA2 (HPRD) [PMID 15174051]; APOA4 (HPRD) [PMID 15174051]; APOC1 (HPRD) [PMID 15174051]; APOC2 (HPRD) [PMID 15174051]; APOC3 (HPRD) [PMID 15174051]; APOE (HPRD) [PMID 15174051]; AQP1 (IntAct/BioGRID) [PMID 25416956, 30886144]; ATG16L1 (BioGRID) [PMID 37689310]; ATM (HPRD) [PMID 15174051].
CEP44 interacts with BBC3 (HPRD) [PMID 15174051]; BEND7 (IntAct/BioGRID) [PMID 25416956]; BFSP2 (IntAct/BioGRID) [PMID 28514442, 32296183, 33961781]; BLOC1S6 (IntAct/BioGRID) [PMID 32296183, 33961781]; BRK1 (BioGRID) [PMID 33961781]; BTRC (BioGRID) [PMID 26091241]; BYSL (IntAct/BioGRID) [PMID 25416956]; CAB39 (IntAct/BioGRID) [PMID 32296183]; CABLES1 (HPRD) [PMID 15174051]; CAMSAP1 (IntAct/BioGRID) [PMID 26638075]; CAMSAP2 (BioGRID) [PMID 34079125]; CAMTA1 (HPRD) [PMID 15174051]; CBY2 (IntAct/BioGRID/HPRD) [PMID 16189514, 25416956]; CC2D1A (IntAct/BioGRID) [PMID 26638075]; CCDC116 (IntAct/BioGRID) [PMID 21516116]; CCDC146 (IntAct/BioGRID) [PMID 25416956, 32296183]; CCDC185 (IntAct/BioGRID) [PMID 32296183]; CCDC85C (IntAct/BioGRID) [PMID 26638075]; CCDC89 (IntAct/BioGRID) [PMID 28514442, 33961781]; CCZ1 (BioGRID) [PMID 26638075]; CCZ1B (IntAct/BioGRID) [PMID 26638075]; CDC23 (IntAct/BioGRID) [PMID 25416956]; CDC45 (HPRD) [PMID 15174051]; CDCP1 (HPRD) [PMID 15174051]; CENPP (IntAct/BioGRID) [PMID 32296183].
CEP44 interacts with CEP128 (IntAct/BioGRID) [PMID 26638075]; CEP135 (IntAct/BioGRID) [PMID 26638075, 34079125]; CEP170 (IntAct/BioGRID) [PMID 26638075]; CEP43 (IntAct/BioGRID) [PMID 26638075]; CEP57L1 (IntAct/BioGRID) [PMID 25416956]; CEP63 (IntAct/BioGRID) [PMID 26638075]; CEP85 (IntAct/BioGRID) [PMID 26186194, 26638075, 28514442, 33961781]; CEP97 (BioGRID) [PMID 32060285]; CETN1 (BioGRID) [PMID 32060285]; CFAP184 (BioGRID) [PMID 33961781]; CFB (HPRD) [PMID 15174051]; CFD (HPRD) [PMID 15174051]; CFH (HPRD) [PMID 15174051]; CHIC2 (IntAct/BioGRID) [PMID 25416956]; CHKB (HPRD) [PMID 15174051]; CLCA2 (HPRD) [PMID 15174051]; CNGA4 (BioGRID) [PMID 33961781]; CNOT1 (HPRD) [PMID 15174051]; CORO1A (IntAct/BioGRID) [PMID 26186194, 28514442, 33961781]; CRB1 (HPRD) [PMID 15174051]; CROT (HPRD) [PMID 15174051]; CST3 (HPRD) [PMID 15174051]; CTSL (HPRD) [PMID 15174051]; DCD (HPRD) [PMID 15174051]; DCTN1 (IntAct/BioGRID) [PMID 26638075, 34079125].
CEP44 interacts with DCTN2 (IntAct/BioGRID) [PMID 26638075, 32296183, 34079125]; DERL1 (HPRD) [PMID 15174051]; DGKG (HPRD) [PMID 15174051]; DHX57 (IntAct/BioGRID) [PMID 25416956]; DICER1 (HPRD) [PMID 15174051]; DIP2A (IntAct/BioGRID) [PMID 25416956]; DISC1 (BioGRID) [PMID 33961781]; DMD (HPRD) [PMID 15174051]; DNAJA1 (IntAct/BioGRID) [PMID 26638075]; DVL1 (IntAct/BioGRID) [PMID 26638075]; DVL2 (IntAct/BioGRID) [PMID 26638075]; DVL3 (IntAct/BioGRID) [PMID 26638075]; ECD (IntAct/BioGRID) [PMID 26638075]; ERAL1 (IntAct/BioGRID) [PMID 25416956]; EXOC3 (BioGRID) [PMID 33961781]; EXOC4 (IntAct/BioGRID) [PMID 26638075]; EZH2 (BioGRID) [PMID 27634302]; F2 (HPRD) [PMID 15174051]; F7 (HPRD) [PMID 15174051]; FAM161A (IntAct/BioGRID) [PMID 25416956]; FAM167A (IntAct/BioGRID) [PMID 28514442, 33961781]; FAM74A4 (IntAct/BioGRID) [PMID 25416956, 30886144]; FAM74A6 (IntAct) [PMID 25416956, 30886144]; FAM9C (BioGRID) [PMID 33961781]; FGA (HPRD) [PMID 15174051].
CEP44 interacts with FN1 (HPRD) [PMID 15174051]; FOXO3 (IntAct/BioGRID) [PMID 26638075]; FXR2 (IntAct/BioGRID) [PMID 25416956]; GABBR1 (HPRD) [PMID 15174051]; GARIN5B (HPRD) [PMID 15174051]; GCN1 (HPRD) [PMID 15174051]; GFAP (HPRD) [PMID 15174051]; GGA1 (IntAct/BioGRID) [PMID 28514442, 33961781]; GJC2 (HPRD) [PMID 15174051]; GLI3 (IntAct/BioGRID) [PMID 27173435]; GNG11 (IntAct/BioGRID) [PMID 25416956, 32296183]; GPATCH1 (IntAct/BioGRID) [PMID 26638075]; GRAP2 (HPRD) [PMID 15174051]; GSN (HPRD) [PMID 15174051]; H2AP (IntAct/BioGRID) [PMID 25416956, 32296183]; HAUS1 (IntAct/BioGRID) [PMID 25416956, 26638075]; HAUS3 (IntAct/BioGRID) [PMID 26638075]; HAUS5 (IntAct/BioGRID) [PMID 26638075]; HAUS6 (IntAct/BioGRID) [PMID 26638075]; HAUS7 (IntAct/BioGRID) [PMID 26638075]; HAUS8 (IntAct/BioGRID) [PMID 26638075]; HDAC1 (IntAct/BioGRID) [PMID 26949739, 34709266]; HP (HPRD) [PMID 15174051]; HPX (HPRD) [PMID 15174051]; IBTK (IntAct/BioGRID) [PMID 26638075].
CEP44 interacts with IFT81 (IntAct/BioGRID) [PMID 26186194, 28514442, 33961781]; IGDCC4 (HPRD) [PMID 15174051]; IGHG1 (HPRD) [PMID 15174051]; IGKC (HPRD) [PMID 15174051]; IKZF5 (IntAct/BioGRID) [PMID 28514442, 33961781]; IMPDH2 (BioGRID) [PMID 34079125]; ING5 (IntAct/BioGRID) [PMID 25416956]; ITFG1 (BioGRID) [PMID 25437307]; ITGA2 (HPRD) [PMID 15174051]; ITGB5 (HPRD) [PMID 15174051]; ITIH1 (HPRD) [PMID 15174051]; JARID2 (HPRD) [PMID 15174051]; KCNMA1 (HPRD) [PMID 15174051]; KDM1A (BioGRID) [PMID 34079125, 34709266]; KIAA0753 (IntAct/BioGRID) [PMID 26638075]; KIAA0930 (IntAct/BioGRID) [PMID 32296183]; KLC1 (IntAct/BioGRID) [PMID 26496610]; KLHL7 (IntAct/BioGRID) [PMID 27173435]; KLK3 (HPRD) [PMID 15174051]; KNSTRN (IntAct/BioGRID) [PMID 26638075]; KRT1 (HPRD) [PMID 15174051]; KRT10 (HPRD) [PMID 15174051]; KRT13 (HPRD) [PMID 15174051]; KRT14 (HPRD) [PMID 15174051]; KRT16 (HPRD) [PMID 15174051].
CEP44 interacts with KRT18 (BioGRID) [PMID 34079125]; KRT5 (HPRD) [PMID 15174051]; KRT6A (HPRD) [PMID 15174051]; KRT6B (HPRD) [PMID 15174051]; KRT7 (BioGRID) [PMID 33961781]; KRT8 (BioGRID) [PMID 34079125]; KRT9 (HPRD) [PMID 15174051]; LAT (HPRD) [PMID 15174051]; LCA5 (IntAct/BioGRID) [PMID 26638075]; LDB3 (HPRD) [PMID 15174051]; LMO1 (IntAct/BioGRID) [PMID 25416956]; LRRC49 (IntAct/BioGRID) [PMID 26638075]; LRRFIP1 (IntAct/BioGRID) [PMID 25416956]; LTV1 (IntAct/BioGRID) [PMID 26638075]; MAFK (BioGRID) [PMID 33961781]; MAP7D3 (IntAct/BioGRID) [PMID 26638075]; MAPK9 (IntAct/BioGRID/HPRD) [PMID 16189514, 25416956, 32296183]; MAPRE3 (BioGRID) [PMID 34079125]; MCRS1 (IntAct/BioGRID/HPRD) [PMID 16189514, 32296183]; MIA2 (HPRD) [PMID 15174051]; MLLT6 (IntAct/BioGRID) [PMID 25416956]; MOB4 (IntAct/BioGRID) [PMID 26638075]; MRFAP1L1 (IntAct/BioGRID) [PMID 25416956]; MYL4 (HPRD) [PMID 15174051]; NAA10 (IntAct/BioGRID) [PMID 25416956].
CEP44 interacts with NAA40 (BioGRID) [PMID 33916271]; NCK2 (IntAct/BioGRID) [PMID 26638075]; NCOA3 (HPRD) [PMID 15174051]; NEDD1 (IntAct/BioGRID) [PMID 26638075]; NELL1 (IntAct/BioGRID) [PMID 28514442, 33961781]; NELL2 (IntAct/BioGRID) [PMID 28514442, 33961781]; NLRC4 (HPRD) [PMID 15174051]; NOP9 (IntAct/BioGRID) [PMID 26496610]; NPHS1 (HPRD) [PMID 15174051]; NRBF2 (IntAct/BioGRID) [PMID 26638075]; OBSL1 (HPRD) [PMID 15174051]; ODF2 (IntAct/BioGRID) [PMID 26638075]; OFD1 (IntAct/BioGRID) [PMID 26638075]; OR2T6 (HPRD) [PMID 15174051]; OR3A2 (HPRD) [PMID 15174051]; OR8D2 (HPRD) [PMID 15174051]; PALB2 (HPRD) [PMID 15174051]; PASK (IntAct/BioGRID) [PMID 26638075]; PCDH1 (HPRD) [PMID 15174051]; PCED1B (HPRD) [PMID 15174051]; PCNT (BioGRID) [PMID 32060285]; PDE4B (HPRD) [PMID 15174051]; PDZRN4 (HPRD) [PMID 15174051]; PEG3 (HPRD) [PMID 15174051]; PF4V1 (HPRD) [PMID 15174051].
CEP44 interacts with PFN1 (BioGRID) [PMID 34079125]; PHF21A (BioGRID) [PMID 34709266]; PICK1 (BioGRID) [PMID 33961781]; PKN2 (IntAct/BioGRID) [PMID 26638075]; PLA2G4F (HPRD) [PMID 15174051]; PLAG1 (HPRD) [PMID 15174051]; PLEKHF2 (IntAct/BioGRID) [PMID 25416956]; POC1A (IntAct/BioGRID) [PMID 26638075, 32060285]; POC1B (IntAct/BioGRID) [PMID 26638075, 32060285]; POLR3C (IntAct/BioGRID) [PMID 32296183]; POP5 (IntAct/BioGRID) [PMID 25416956, 32296183]; POU6F2 (HPRD) [PMID 15174051]; PPBP (HPRD) [PMID 15174051]; PPP6C (IntAct/BioGRID) [PMID 26638075]; PPP6R1 (IntAct/BioGRID) [PMID 26638075]; PPP6R3 (IntAct/BioGRID) [PMID 26638075]; PRG4 (HPRD) [PMID 15174051]; PRSS3 (HPRD) [PMID 15174051]; PSMA5 (BioGRID) [PMID 34831298]; PSMD3 (IntAct/BioGRID) [PMID 25416956]; QSOX2 (IntAct/BioGRID) [PMID 26496610]; QTRT2 (HPRD) [PMID 15174051]; RANBP2 (HPRD) [PMID 15174051]; RANBP3 (HPRD) [PMID 15174051]; RASSF8 (IntAct/BioGRID) [PMID 28514442].
CEP44 interacts with RBM15 (IntAct/BioGRID) [PMID 25416956]; RCOR1 (BioGRID) [PMID 34709266]; RECK (BioGRID) [PMID 21516116]; RESF1 (HPRD) [PMID 15174051]; RGPD3 (IntAct/BioGRID) [PMID 26638075]; RGS3 (IntAct/BioGRID) [PMID 28514442, 33961781]; RLF (HPRD) [PMID 15174051]; RNF31 (BioGRID) [PMID 27545878]; RNF8 (IntAct/BioGRID/HPRD) [PMID 16189514, 32296183]; RYR2 (HPRD) [PMID 15174051]; S100A2 (BioGRID) [PMID 33961781]; S100A4 (BioGRID) [PMID 33961781]; SACS (HPRD) [PMID 15174051]; SCAF1 (HPRD) [PMID 15174051]; SCN5A (HPRD) [PMID 15174051]; SCNM1 (IntAct/BioGRID) [PMID 25416956]; SEC61B (HPRD) [PMID 15174051]; SEMA6C (HPRD) [PMID 15174051]; SEPTIN10 (BioGRID) [PMID 34079125]; SERPING1 (HPRD) [PMID 15174051]; SETX (HPRD) [PMID 15174051]; SGO2 (HPRD) [PMID 15174051]; SH3BP5 (HPRD) [PMID 15174051]; SIRT1 (IntAct/BioGRID) [PMID 26638075]; SLA2 (HPRD) [PMID 15174051].
CEP44 interacts with SLC1A5 (HPRD) [PMID 15174051]; SLC25A13 (HPRD) [PMID 15174051]; SLC9A8 (HPRD) [PMID 15174051]; SMG7 (IntAct/BioGRID) [PMID 26638075]; SNX32 (IntAct/BioGRID) [PMID 28514442, 33961781]; SORBS3 (HPRD) [PMID 15174051]; SPAG5 (IntAct/BioGRID) [PMID 26638075]; SPAST (HPRD) [PMID 15174051]; SPATA31A7 (HPRD) [PMID 15174051]; SPICE1 (IntAct/BioGRID) [PMID 26638075]; SPPL2B (IntAct/BioGRID) [PMID 28514442, 33961781]; ST13 (HPRD) [PMID 15174051]; SUZ12 (BioGRID) [PMID 27634302]; SYNE3 (BioGRID) [PMID 34079125]; SYNGAP1 (BioGRID) [PMID 33961781]; TBK1 (IntAct/BioGRID) [PMID 26638075]; TCEA2 (IntAct/BioGRID) [PMID 25416956]; TCHP (IntAct/BioGRID) [PMID 26638075]; THAP8 (BioGRID) [PMID 33961781]; THRAP3 (HPRD) [PMID 15174051]; TIAM1 (HPRD) [PMID 15174051]; TLN2 (HPRD) [PMID 15174051]; TM9SF4 (IntAct/BioGRID) [PMID 26496610]; TMEM115 (HPRD) [PMID 15174051]; TNIP1 (IntAct/BioGRID) [PMID 26638075].
CEP44 interacts with TNIP2 (BioGRID) [PMID 27609421]; TNRC6B (IntAct/BioGRID) [PMID 26638075]; TNRC6C (IntAct/BioGRID) [PMID 26638075]; TP53BP2 (IntAct/BioGRID) [PMID 26638075]; TPTE2 (IntAct/BioGRID) [PMID 28514442, 33961781]; TRAPPC11 (HPRD) [PMID 15174051]; TRIM36 (BioGRID) [PMID 34079125]; TRIM41 (IntAct/BioGRID) [PMID 25416956]; TRIP6 (IntAct/BioGRID) [PMID 26638075]; TSC22D1 (HPRD) [PMID 15174051]; TSGA10 (IntAct/BioGRID) [PMID 25416956, 32296183]; TTK (IntAct/BioGRID) [PMID 26638075]; TTN (HPRD) [PMID 15174051]; TTPAL (HPRD) [PMID 15174051]; TTR (HPRD) [PMID 15174051]; TUBA1A (BioGRID) [PMID 32060285]; TUBG1 (BioGRID) [PMID 32060285]; TXLNA (IntAct/BioGRID) [PMID 25416956, 32296183]; TXLNG (IntAct/BioGRID) [PMID 26638075]; USP28 (BioGRID) [PMID 33961781]; VAMP5 (IntAct/BioGRID) [PMID 30833792]; VIM (BioGRID) [PMID 34079125]; VPS33B (BioGRID) [PMID 29778605]; WDR62 (IntAct/BioGRID) [PMID 26638075]; WDR83 (IntAct/BioGRID) [PMID 26638075].
CEP44 interacts with XRN1 (IntAct/BioGRID) [PMID 26638075]; ZC2HC1A (IntAct/BioGRID) [PMID 26638075]; ZC3H15 (IntAct/BioGRID) [PMID 26638075]; ZFYVE26 (IntAct/BioGRID) [PMID 25416956, 32296183]; ZNF232 (HPRD) [PMID 15174051]; ZNF250 (IntAct/BioGRID/HPRD) [PMID 16189514]; ZNF292 (HPRD) [PMID 15174051]; ZNF417 (IntAct/BioGRID) [PMID 21516116, 25416956]; ZNF587 (IntAct/BioGRID) [PMID 25416956, 32296183]; ZNF598 (IntAct/BioGRID) [PMID 26638075]; ZNF688 (BioGRID) [PMID 26871637]; ZNF785 (BioGRID) [PMID 26871637].